GO term: polyprenal reductase activity
Species: Mus musculus
Database: Gene Ontology annotations
Description: Catalysis of the reaction: ditrans,polycis-polyprenal+ H+ + NADPH = ditrans,polycis-dolichal+ NADP.
Identifier: GO:0160198
Parent terms: is a oxidoreductase activity, acting on the CH-CH group of donors, NAD or NADP as acceptor
Aspect: molecular function
Evidence codes: IBA biological aspect of ancestor; IEA electronic annotation; ISO sequence orthology; ISS sequence or structural similarity

Genes annotated directly (1):
- Srd5a3 (steroid 5 alpha-reductase 3): enables, IEA; ISS; IBA; ISO
